Organism: Mus musculus
Source: DoRothEA, low-confidence levels D and E
Confidence scale: A (highest, curated) to E (lowest, predicted from motifs or co-expression)

Confidence E, positive mode of regulation (106):
- Emx2 (empty spiracles homeobox 2)
- Spx (spexin hormone)
- Mesp1 (mesoderm posterior 1)
- Ybx2 (Y box protein 2)
- Mlph (melanophilin)
- Afap1l1 (actin filament associated protein 1-like 1)
- Plin4 (perilipin 4)
- Sctr (secretin receptor)
- Arhgef15 (Rho guanine nucleotide exchange factor 15)
- Tmem132c (transmembrane protein 132C)
- Lgr6 (leucine-rich repeat-containing G protein-coupled receptor 6)
- Cldnd2 (claudin domain containing 2)
- Emcn (endomucin)
- Osr2 (odd-skipped related 2)
- Coxfa4l2 (cytochrome c oxidase associated subunit FA4L2)
- Irx5 (Iroquois homeobox 5)
- Tm7sf2 (transmembrane 7 superfamily member 2)
- Ica1 (islet cell autoantigen 1)
- Slc29a1 (solute carrier family 29 (nucleoside transporters), member 1)
- Abcb5 (ATP-binding cassette, sub-family B member 5)
- Atp1a2 (ATPase, Na+/K+ transporting, alpha 2 polypeptide)
- Cyb5a (cytochrome b5 type A (microsomal))
- Dpt (dermatopontin)
- Prrt4 (proline-rich transmembrane protein 4)
- Apod (apolipoprotein D)
- Vat1 (vesicle amine transport 1)
- Larp6 (La ribonucleoprotein 6, translational regulator)
- Clec3b (C-type lectin domain family 3, member b)
- Palm (paralemmin)
- Acads (acyl-Coenzyme A dehydrogenase, short chain)
- Ripor3 (RIPOR family member 3)
- Tnmd (tenomodulin)
- Cxcl14 (C-X-C motif chemokine ligand 14)
- Dpp4 (dipeptidylpeptidase 4)
- Prcd (photoreceptor disc component)
- Kcnip2 (Kv channel-interacting protein 2)
- Snx21 (sorting nexin family member 21)
- Scarf1 (scavenger receptor class F, member 1)
- Gpx4 (glutathione peroxidase 4)
- Srl (sarcalumenin)
- Cd36 (CD36 molecule)
- Slc5a8 (solute carrier family 5 (iodide transporter), member 8)
- Lpl (lipoprotein lipase)
- Pfkfb1 (6-phosphofructo-2-kinase/fructose-2,6-biphosphatase 1)
- Ech1 (enoyl coenzyme A hydratase 1, peroxisomal)
- Rgs22 (regulator of G-protein signalling 22)
- Mucl3 (mucin like 3)
- Slc7a10 (solute carrier family 7 (cationic amino acid transporter, y+ system), member 10)
- Cfd (complement factor D)
- Entpd3 (ectonucleoside triphosphate diphosphohydrolase 3)
- Myo16 (myosin XVI)
- Cidea (cell death-inducing DNA fragmentation factor, alpha subunit-like effector A)
- Pparg (peroxisome proliferator activated receptor gamma)
- Nrgn (neurogranin)
- Lvrn (laeverin)
- Asah1 (N-acylsphingosine amidohydrolase 1)
- A530016L24Rik (RIKEN cDNA A530016L24 gene)
- Vip (vasoactive intestinal polypeptide)
- Vit (vitrin)
- Aadacl2 (arylacetamide deacetylase like 2)
- Rgr (retinal G protein coupled receptor)
- Dipk2b (divergent protein kinase domain 2B)
- Npy5r (neuropeptide Y receptor Y5)
- Adamts5 (ADAM metallopeptidase with thrombospondin type 1 motif 5)
- Adipoq (adiponectin, C1Q and collagen domain containing)
- Cntfr (ciliary neurotrophic factor receptor)
- Krt79 (keratin 79)
- Ccbe1 (collagen and calcium binding EGF domains 1)
- Lep (leptin)
- Egfl7 (EGF-like domain 7)
- Lgals12 (lectin, galactose binding, soluble 12)
- Begain (brain-enriched guanylate kinase-associated)
- Tfap2b (transcription factor AP-2 beta)
- Clstn2 (calsyntenin 2)
- Rragd (Ras-related GTP binding D)
- Fabp4 (fatty acid binding protein 4, adipocyte)
- Dmrt2 (doublesex and mab-3 related transcription factor 2)
- Tspan7 (tetraspanin 7)
- Gpd1 (glycerol-3-phosphate dehydrogenase 1 (soluble))
- Ushbp1 (USH1 protein network component harmonin binding protein 1)
- Palmd (palmdelphin)
- Tacc2 (transforming, acidic coiled-coil containing protein 2)
- Trarg1 (trafficking regulator of GLUT4 (SLC2A4) 1)
- Fbln2 (fibulin 2)
- F10 (coagulation factor X)
- Ccn5 (cellular communication network factor 5)
- Lipe (lipase E, hormone sensitive type)
- Plin1 (perilipin 1)
- Mlxipl (MLX interacting protein-like)
- Adrb2 (adrenergic receptor, beta 2)
- Slc19a3 (solute carrier family 19, member 3)
- Thrsp (thyroid hormone responsive)
- Slc17a7 (solute carrier family 17 (sodium-dependent inorganic phosphate cotransporter), member 7)
- Aqp7 (aquaporin 7)
- Zfp385b (zinc finger protein 385B)
- Cidec (cell death-inducing DFFA-like effector c)
- Adh1 (alcohol dehydrogenase 1 (class I))
- Ramp2 (receptor (calcitonin) activity modifying protein 2)
- Ppp2r5a (protein phosphatase 2, regulatory subunit B', alpha)
- Ppp1r1a (protein phosphatase 1, regulatory inhibitor subunit 1A)
- Gpam (glycerol-3-phosphate acyltransferase, mitochondrial)
- Myl2 (myosin, light polypeptide 2, regulatory, cardiac, slow)
- Klb (klotho beta)
- Ctsk (cathepsin K)
- Cebpa (CCAAT/enhancer binding protein alpha)
- Sncg (synuclein, gamma)

Transcription factor: Irx6 (Iroquois homeobox 6)
